# dihydrolipoyl dehydrogenase complex

Organism: Homo sapiens
Source: Harmonizome dataset GO Cellular Component Annotations 2023
Set type: cellular component
Association: gene-cellular component associations from curated gene annotations
Measurement: association by literature curation

A protein complex that possesses alpha-ketoglutarate dehydrogenase activity. (Gene Ontology, GO_0045240)

Genes (8):
- BCKDHA (branched chain keto acid dehydrogenase E1 subunit alpha)
- BCKDHB (branched chain keto acid dehydrogenase E1 subunit beta)
- BCKDK (branched chain keto acid dehydrogenase kinase)
- DBT (dihydrolipoamide branched chain transacylase E2)
- DLD (dihydrolipoamide dehydrogenase)
- DLST (dihydrolipoamide S-succinyltransferase)
- OGDH (oxoglutarate dehydrogenase)
- OGDHL (oxoglutarate dehydrogenase L)

Link: http://amigo.geneontology.org/amigo/term/GO:0045240
